microRNA set: RNA localization (GO:0006403)
Species: Homo sapiens
Database: miEAA, GO Annotations indirect mature

microRNAs (12):
- hsa-miR-7977
- hsa-miR-1226-3p
- hsa-miR-4284
- hsa-miR-6750-3p
- hsa-miR-23b-3p
- hsa-miR-675-5p
- hsa-miR-4746-3p
- hsa-miR-4466
- hsa-miR-4798-3p
- hsa-miR-383-3p
- hsa-miR-24-3p
- hsa-miR-149-5p
